# 4-hydroxyestradiol

Organism: Homo sapiens
Source: Harmonizome dataset CTD Gene-Chemical Interactions
Set type: chemical
Association: gene-chemical associations by manual literature curation
Measurement: association by literature curation

Genes (21):
MAPK3, HIF1A, RELA, AKT1, MYC, ESR1, CYP1A1, NFKB1, SHBG, CYP1B1, COMT, FOXO1, ESR2, ALPG, UGT2B15, MAPK1, LEP, AR, IGF1R, VEGFA, CCND1

Link: http://ctdbase.org/detail.go?type=chem&acc=C014036
